GO term: positive regulation of pancreatic juice secretion
Species: Homo sapiens
Database: Gene Ontology annotations
Description: Any process that increases the rate, frequency or extent of pancreatic juice secretion, the regulated release of pancreatic juice by the exocrine pancreas into the upper part of the intestine.
Identifier: GO:0090187
Parent terms: is a positive regulation of secretion; is a positive regulation of digestive system process; is a regulation of pancreatic juice secretion
Regulates: positively regulates pancreatic juice secretion
Aspect: biological process
Evidence codes: IBA biological aspect of ancestor; IEA electronic annotation

Genes annotated directly (1):
- SCT (secretin): involved in, IBA; IEA
